GO term: positive regulation of axon extension
Species: Xenopus tropicalis
Database: Gene Ontology annotations
Description: Any process that activates or increases the frequency, rate or extent of axon extension.
Identifier: GO:0045773
Synonyms: up regulation of axon extension; up-regulation of axon extension; upregulation of axon extension
Parent terms: is a positive regulation of cell growth; is a regulation of axon extension; is a positive regulation of developmental growth; is a positive regulation of axonogenesis
Regulates: positively regulates axon extension
Aspect: biological process
Evidence codes: IBA biological aspect of ancestor

Genes annotated directly: involved in, IBA (4):
- dbn1 (drebrin 1)
- dbnl (drebrin like)
- LOC101734770 (mucin-2-like)
- zfyve27 (zinc finger FYVE domain containing 27)
